miR181a-5p
Homo sapiens, LncTarD

Negatively regulated targets (1):
- PVT1 (Pvt1 oncogene): Non-small cell lung cancer, cell growth(+); PMID 31707347
